Organism: Homo sapiens
Source: miEAA, GO Annotations indirect mature

microRNAs (124):
hsa-miR-24-3p, hsa-miR-222-3p, hsa-miR-4692, hsa-miR-769-3p, hsa-miR-6134, hsa-miR-514a-5p, hsa-miR-1200, hsa-miR-5582-5p, hsa-miR-544b, hsa-miR-485-5p, hsa-miR-8055, hsa-miR-5584-5p, hsa-miR-365b-5p, hsa-miR-1207-5p, hsa-miR-6895-5p, hsa-miR-186-5p, hsa-miR-4539, hsa-miR-607, hsa-miR-6508-3p, hsa-miR-20b-3p, hsa-miR-4266, hsa-miR-4714-5p, hsa-miR-4269, hsa-miR-4279, hsa-miR-1827,
hsa-miR-660-3p, hsa-miR-4755-3p, hsa-miR-552-3p, hsa-miR-7151-3p, hsa-miR-30a-5p, hsa-miR-2861, hsa-miR-3913-5p, hsa-miR-4768-3p, hsa-miR-6727-3p, hsa-miR-6791-3p, hsa-miR-450b-3p, hsa-miR-5187-5p, hsa-miR-627-3p, hsa-miR-6884-5p, hsa-miR-365a-5p, hsa-miR-6765-5p, hsa-miR-661, hsa-miR-1228-3p, hsa-miR-34b-3p, hsa-miR-1305, hsa-miR-342-3p, hsa-miR-887-5p, hsa-miR-216a-3p, hsa-miR-6853-5p, hsa-miR-4763-3p,
hsa-miR-6840-3p, hsa-miR-6513-5p, hsa-miR-5693, hsa-miR-4722-5p, hsa-miR-640, hsa-miR-4284, hsa-miR-4478, hsa-miR-129-5p, hsa-miR-1304-5p, hsa-miR-6872-3p, hsa-miR-8062, hsa-miR-2114-5p, hsa-miR-6728-5p, hsa-miR-6808-5p, hsa-miR-940, hsa-miR-4722-3p, hsa-miR-1182, hsa-miR-6732-3p, hsa-miR-3681-3p, hsa-miR-6773-3p, hsa-miR-6873-5p, hsa-miR-5690, hsa-miR-5588-3p, hsa-miR-3664-5p, hsa-miR-4779,
hsa-miR-651-5p, hsa-miR-664a-5p, hsa-miR-4324, hsa-miR-4645-5p, hsa-miR-504-5p, hsa-miR-1245a, hsa-miR-5089-5p, hsa-miR-1976, hsa-miR-4673, hsa-miR-4438, hsa-miR-2116-3p, hsa-miR-4726-5p, hsa-miR-3671, hsa-miR-146a-3p, hsa-miR-532-3p, hsa-miR-3122, hsa-miR-8052, hsa-miR-6869-5p, hsa-miR-4322, hsa-miR-4514, hsa-miR-4265, hsa-miR-3199, hsa-miR-455-5p, hsa-miR-6812-3p, hsa-miR-6735-3p,
hsa-miR-8079, hsa-miR-3691-3p, hsa-miR-4794, hsa-miR-6829-3p, hsa-miR-4296, hsa-miR-1264, hsa-miR-383-3p, hsa-miR-6715b-5p, hsa-miR-4695-5p, hsa-miR-6893-5p, hsa-miR-3614-5p, hsa-miR-6747-3p, hsa-miR-128-3p, hsa-miR-6504-3p, hsa-miR-3929, hsa-miR-215-3p, hsa-miR-450a-1-3p, hsa-miR-3116, hsa-miR-1972, hsa-miR-4713-5p, hsa-miR-4640-5p, hsa-miR-7977, hsa-miR-6500-3p, hsa-miR-8057

microRNA set: aspartyl-tRNA aminoacylation (GO:0006422)
